# angiogenesis (GO:0001525)

Organism: Mus musculus
Source: miEAA, GO Annotations indirect mature

microRNAs (300):
mmu-let-7b-5p, mmu-miR-101a-3p, mmu-miR-101b-3p, mmu-miR-103-3p, mmu-miR-106a-5p, mmu-miR-106b-5p, mmu-miR-107-3p, mmu-miR-10a-5p, mmu-miR-10b-5p, mmu-miR-1187, mmu-miR-1188-5p, mmu-miR-1190, mmu-miR-1192, mmu-miR-1195, mmu-miR-1197-3p, mmu-miR-1198-5p, mmu-miR-122-5p, mmu-miR-124-3p, mmu-miR-124-5p, mmu-miR-125b-2-3p, mmu-miR-125b-5p, mmu-miR-126a-3p, mmu-miR-126a-5p, mmu-miR-127-3p, mmu-miR-128-3p,
mmu-miR-129-1-3p, mmu-miR-129-2-3p, mmu-miR-129-5p, mmu-miR-1306-5p, mmu-miR-130a-3p, mmu-miR-130b-3p, mmu-miR-133a-5p, mmu-miR-135a-5p, mmu-miR-135b-5p, mmu-miR-136-5p, mmu-miR-137-3p, mmu-miR-138-5p, mmu-miR-140-5p, mmu-miR-141-3p, mmu-miR-142a-5p, mmu-miR-143-3p, mmu-miR-144-3p, mmu-miR-145a-5p, mmu-miR-146a-5p, mmu-miR-146b-5p, mmu-miR-148a-3p, mmu-miR-149-5p, mmu-miR-150-5p, mmu-miR-152-3p, mmu-miR-155-5p,
mmu-miR-15a-5p, mmu-miR-15b-5p, mmu-miR-16-5p, mmu-miR-17-3p, mmu-miR-17-5p, mmu-miR-181a-5p, mmu-miR-182-5p, mmu-miR-184-3p, mmu-miR-185-5p, mmu-miR-186-5p, mmu-miR-188-3p, mmu-miR-188-5p, mmu-miR-1892, mmu-miR-1894-3p, mmu-miR-1896, mmu-miR-18a-5p, mmu-miR-1903, mmu-miR-1906, mmu-miR-1907, mmu-miR-190a-5p, mmu-miR-1912-3p, mmu-miR-1933-3p, mmu-miR-194-5p, mmu-miR-1943-5p, mmu-miR-1950,
mmu-miR-195a-5p, mmu-miR-1968-5p, mmu-miR-1970, mmu-miR-199a-5p, mmu-miR-19a-3p, mmu-miR-19b-3p, mmu-miR-1a-3p, mmu-miR-1b-5p, mmu-miR-200a-3p, mmu-miR-200b-3p, mmu-miR-200c-3p, mmu-miR-203-3p, mmu-miR-204-5p, mmu-miR-205-5p, mmu-miR-206-3p, mmu-miR-208a-3p, mmu-miR-208a-5p, mmu-miR-208b-3p, mmu-miR-20a-5p, mmu-miR-20b-5p, mmu-miR-210-3p, mmu-miR-211-5p, mmu-miR-214-3p, mmu-miR-216a-5p, mmu-miR-216b-5p,
mmu-miR-217-5p, mmu-miR-21a-5p, mmu-miR-22-3p, mmu-miR-223-3p, mmu-miR-224-5p, mmu-miR-23a-5p, mmu-miR-23b-3p, mmu-miR-24-3p, mmu-miR-26a-1-3p, mmu-miR-26a-5p, mmu-miR-26b-5p, mmu-miR-27a-3p, mmu-miR-290a-5p, mmu-miR-291a-3p, mmu-miR-292a-5p, mmu-miR-294-3p, mmu-miR-295-3p, mmu-miR-297a-5p, mmu-miR-297b-3p, mmu-miR-297b-5p, mmu-miR-297c-5p, mmu-miR-298-5p, mmu-miR-29a-3p, mmu-miR-29b-1-5p, mmu-miR-29b-3p,
mmu-miR-301a-3p, mmu-miR-301b-3p, mmu-miR-302a-3p, mmu-miR-302b-3p, mmu-miR-302d-3p, mmu-miR-3058-5p, mmu-miR-3060-3p, mmu-miR-3064-5p, mmu-miR-3065-5p, mmu-miR-3069-5p, mmu-miR-3071-5p, mmu-miR-3073a-5p, mmu-miR-3074-2-3p, mmu-miR-3082-5p, mmu-miR-3085-3p, mmu-miR-3087-3p, mmu-miR-3089-5p, mmu-miR-3093-5p, mmu-miR-3095-5p, mmu-miR-30a-5p, mmu-miR-30b-5p, mmu-miR-30c-5p, mmu-miR-30d-5p, mmu-miR-30e-5p, mmu-miR-31-5p,
mmu-miR-3102-3p, mmu-miR-3103-3p, mmu-miR-3112-5p, mmu-miR-320-3p, mmu-miR-322-5p, mmu-miR-324-3p, mmu-miR-324-5p, mmu-miR-326-3p, mmu-miR-327, mmu-miR-329-3p, mmu-miR-33-5p, mmu-miR-330-5p, mmu-miR-335-3p, mmu-miR-338-3p, mmu-miR-339-5p, mmu-miR-340-5p, mmu-miR-343, mmu-miR-344d-3p, mmu-miR-344e-3p, mmu-miR-344g-3p, mmu-miR-3470b, mmu-miR-3471, mmu-miR-3473a, mmu-miR-3473c, mmu-miR-3473d,
mmu-miR-34a-5p, mmu-miR-34b-5p, mmu-miR-34c-5p, mmu-miR-362-3p, mmu-miR-362-5p, mmu-miR-365-3p, mmu-miR-369-3p, mmu-miR-374b-5p, mmu-miR-376b-3p, mmu-miR-376c-3p, mmu-miR-377-3p, mmu-miR-381-3p, mmu-miR-384-5p, mmu-miR-410-3p, mmu-miR-421-3p, mmu-miR-425-5p, mmu-miR-429-3p, mmu-miR-431-5p, mmu-miR-433-3p, mmu-miR-433-5p, mmu-miR-434-3p, mmu-miR-434-5p, mmu-miR-448-3p, mmu-miR-449a-5p, mmu-miR-449b,
mmu-miR-449c-5p, mmu-miR-450b-5p, mmu-miR-451a, mmu-miR-452-3p, mmu-miR-463-3p, mmu-miR-466a-3p, mmu-miR-466a-5p, mmu-miR-466b-3p, mmu-miR-466c-3p, mmu-miR-466d-3p, mmu-miR-466d-5p, mmu-miR-466e-3p, mmu-miR-466e-5p, mmu-miR-466f, mmu-miR-466f-3p, mmu-miR-466f-5p, mmu-miR-466h-3p, mmu-miR-466h-5p, mmu-miR-466i-3p, mmu-miR-466i-5p, mmu-miR-466j, mmu-miR-466k, mmu-miR-466l-3p, mmu-miR-466l-5p, mmu-miR-466m-3p,
mmu-miR-466m-5p, mmu-miR-466n-3p, mmu-miR-466n-5p, mmu-miR-466o-3p, mmu-miR-466p-3p, mmu-miR-466p-5p, mmu-miR-466q, mmu-miR-467f, mmu-miR-467g, mmu-miR-484, mmu-miR-486a-5p, mmu-miR-494-3p, mmu-miR-495-3p, mmu-miR-497a-5p, mmu-miR-499-5p, mmu-miR-503-5p, mmu-miR-5098, mmu-miR-5101, mmu-miR-511-3p, mmu-miR-5110, mmu-miR-5119, mmu-miR-5120, mmu-miR-5126, mmu-miR-539-3p, mmu-miR-541-5p,
mmu-miR-543-3p, mmu-miR-568, mmu-miR-590-3p, mmu-miR-592-5p, mmu-miR-599, mmu-miR-665-3p, mmu-miR-668-3p, mmu-miR-669a-3-3p, mmu-miR-669a-3p, mmu-miR-669d-5p, mmu-miR-669e-5p, mmu-miR-669f-3p, mmu-miR-669g, mmu-miR-669h-3p, mmu-miR-669i, mmu-miR-669j, mmu-miR-669k-3p, mmu-miR-669m-3p, mmu-miR-669m-5p, mmu-miR-669n, mmu-miR-669o-3p, mmu-miR-673-5p, mmu-miR-674-5p, mmu-miR-675-3p, mmu-miR-677-5p,
mmu-miR-687, mmu-miR-690, mmu-miR-692, mmu-miR-696, mmu-miR-703, mmu-miR-706, mmu-miR-709, mmu-miR-721, mmu-miR-741-3p, mmu-miR-758-3p, mmu-miR-759, mmu-miR-760-3p, mmu-miR-761, mmu-miR-7a-5p, mmu-miR-7b-5p, mmu-miR-804, mmu-miR-871-5p, mmu-miR-875-3p, mmu-miR-881-3p, mmu-miR-882, mmu-miR-883a-3p, mmu-miR-883a-5p, mmu-miR-883b-3p, mmu-miR-9-5p, mmu-miR-93-5p
